PMM2-CDG
Homo sapiens, Orphanet rare diseases and associated genes

A rare congenital disorder of N-glycosylation and is characterized by cerebellar dysfunction, abnormal fat distribution, inverted nipples, strabismus and hypotonia. 3 forms of PMM2-CDG can be distinguished: the infantile multisystem type, late-infantile and childhood ataxia-intellectual disability type (3-10 yrs old), and the adult stable disability type. Infants usually develop ataxia, psychomotor delay and extraneurological manifestations including failure to thrive, enteropathy, hepatic dysfunction, coagulation abnormalities and cardiac and renal involvement. The phenotype is however highly variable and ranges from infants who die in the first year of life to mildly involved adults.

Identifier: ORPHA:79318
Parent terms: is a Disorder of protein N-glycosylation; is a Congenital disorder of glycosylation with skin involvement; is a Congenital disorder of glycosylation with epilepsy as a major feature; is a Rare syndromic intellectual disability without multiple congenital anomalies/dysmorphic syndrome; is a Congenital disorder of glycosylation with hepatic involvement

Associated genes (1):
- PMM2 (phosphomannomutase 2): disease-causing germline mutation(s), PMID:20301289 PMID:20301507
